Organism: Homo sapiens
Source: Probes & Drugs

Targets (4):
- PIK3CA (phosphatidylinositol-4,5-bisphosphate 3-kinase catalytic subunit alpha): biochemical pActivity 5.64
- PIK3CB (phosphatidylinositol-4,5-bisphosphate 3-kinase catalytic subunit beta): inhibitor; biochemical pActivity 5.97
- PIK3CD (phosphatidylinositol-4,5-bisphosphate 3-kinase catalytic subunit delta): biochemical pActivity 7.64
- PIK3R1 (phosphoinositide-3-kinase regulatory subunit 1): biochemical pActivity 5.64

Compound: PI-3065
